Organism: Mus musculus
Source: Alliance of Genome Resources curated wild-type expression
Aspect: anatomical structure

Genes expressed here (3):
- Abcb5 (ATP-binding cassette, sub-family B member 5): (TS28, immunohistochemistry) PMID:29370175
- Matn4 (matrilin 4): (TS27, immunohistochemistry) PMID:11279097
- Pou6f2 (POU domain, class 6, transcription factor 2): (TS28, immunohistochemistry) PMID:29370175

Structure: corneo-scleral junction
Identifier: EMAPA:37835
Parent terms: part of eye
